ELP6
Homo sapiens, miEAA, miRTarBase mature

microRNAs (26):
hsa-miR-214-5p, hsa-miR-20b-3p, hsa-miR-2114-5p, hsa-miR-550a-3-5p, hsa-miR-3665, hsa-miR-5588-3p, hsa-miR-1207-5p, hsa-miR-4736, hsa-miR-4786-3p, hsa-miR-4434, hsa-miR-5703, hsa-miR-4516, hsa-miR-5690, hsa-miR-764, hsa-miR-4763-3p, hsa-miR-1271-3p, hsa-miR-4531, hsa-miR-4738-3p, hsa-miR-550a-5p, hsa-miR-7977, hsa-miR-665, hsa-miR-4779, hsa-miR-4266, hsa-miR-7150, hsa-miR-4695-5p,
hsa-miR-374c-3p
